# ubiquitin-ubiquitin ligase activity

Organism: Arabidopsis thaliana
Source: Gene Ontology annotations
Aspect: molecular function
Evidence codes: IBA biological aspect of ancestor; IEA electronic annotation

Isoenergetic transfer of ubiquitin from one protein to an existing ubiquitin chain via the reaction X-ubiquitin + Y-ubiquitin = Y-ubiquitin-ubiquitin + X, where both the X-ubiquitin and Y-ubiquitin-ubiquitin linkages are thioester bonds between the C-terminal glycine of ubiquitin and a sulfhydryl side group of a cysteine residue.

Genes annotated directly (2):
- AT5G15400 (U-box domain-containing protein): enables, IEA; IBA
- RKP (uncharacterized protein): enables, IEA

Identifier: GO:0034450
Synonyms: E4
Parent terms: is a ubiquitin protein ligase activity
